harman
Homo sapiens, Harmonizome dataset CTD Gene-Chemical Interactions

An indole alkaloid fundamental parent with a structure of 9H-beta-carboline carrying a methyl substituent at C-1. It has been isolated from the bark of Sickingia rubra, Symplocus racemosa, Passiflora incarnata, Peganum harmala, Banisteriopsis caapi and Tribulus terrestris, as well as from tobacco smoke. It is a specific, reversible inhibitor of monoamine oxidase A. (Chemical Entities of Biological Interest Ontology, CHEBI_5623)

Link: http://ctdbase.org/detail.go?type=chem&acc=C005010
Set type: chemical
Association: gene-chemical associations by manual literature curation
Measurement: association by literature curation

Genes (1):
CYP1A1
